Organism: Dictyostelium discoideum
Source: Gene Ontology annotations
Aspect: cellular component
Evidence codes: IBA biological aspect of ancestor

Genes annotated directly: is active in, IBA (4):
- DDB_G0267942 (GRAM domain-containing protein)
- DDB_G0272144 (hypothetical protein)
- DDB_G0272406 (hypothetical protein)
- DDB_G0275287 (hypothetical protein)

GO term: endoplasmic reticulum-plasma membrane contact site
A contact site between the endoplasmic reticulum membrane and the plasma membrane, structured by bridging complexes.
Identifier: GO:0140268
Synonyms: endoplasmic reticulum-plasma membrane contact junction; EPCS; ER-plasma membrane contact site; ER-PM contact site
Parent terms: is a organelle membrane contact site
